# GOBP_CENTRAL_NERVOUS_SYSTEM_DEVELOPMENT

Organism: Homo sapiens
Source: MSigDB 2026.2.Hs, GO biological process

central nervous system development

Members (757):
ABAT ABCA2 ABCB6 ACAN ACKR3 ACTB ACTL6A ADAM22 ADAM23 ADAT2 ADAT3 ADGRA2 ADGRG1 ADGRG6 ADORA2A AFF2 AFG2A AGER AGTPBP1 AGTR2 AIM2 AKIRIN2 AKNA ALDH1A2 ALDH3A2
ALDH5A1 AMIGO1 AMIGO2 AMIGO3 ANAPC7 ANKLE2 APLP1 APLP2 APOD APP AQP1 ARHGAP11B ARHGAP35 ARL13B ARNT2 ASCL1 ATF2 ATF5 ATIC ATN1 ATOH1 ATP1A2 ATP1B2 ATP2B4 ATP5PB
ATP5PF ATP6AP2 ATP7A ATXN1 ATXN1L AVPR1A AVPR2 B2M B3GNT5 B4GALT5 B4GALT6 BAG3 BAG6 BASP1 BBS2 BBS4 BCAN BGLAP BIN1 BLOC1S2 BLOC1S6 BMP2 BMP4 BMP5 BMP7
BNIP3 BOK BPTF BRINP1 BRINP2 BRINP3 BTBD3 BTD C12orf57 C1QA C21orf91 C3 C5AR1 CA10 CADM4 CALM1 CALM2 CALM3 CAPG CAPN15 CASP3 CASP5 CBLN1 CCDC14 CCDC141
CCDC85C CD3E CD9 CDC42 CDH1 CDK5 CDK5R1 CDK5R2 CDK5RAP1 CDK5RAP2 CDK5RAP3 CDK6 CDKN2C CELSR1 CEND1 CENPF CEP290 CFH CFL1 CHD5 CHD7 CHD8 CHRD CHRNB2 CHST8
CIC CITED1 CKB CLCF1 CLCN2 CLDN3 CLN5 CLP1 CLU CMA1 CNP CNTF CNTN1 CNTN4 CNTN5 CNTN6 CNTNAP1 CNTNAP2 COL2A1 COL3A1 COL4A1 COQ8B COX6B1 COX7B CSF1R
CSK CSNK1D CSNK2A2 CTNNA2 CTNNB1 CTNS CUL4B CX3CR1 CXCL12 CXCR4 CYP26A1 CYP26B1 CYP26C1 DAAM2 DAB1 DAB2IP DAG1 DBX1 DCLK1 DCLK2 DCT DCTN1 DCX DDIT4 DHX30
DHX37 DIAPH1 DISC1 DIXDC1 DKK1 DLC1 DLL1 DLL4 DLX1 DLX2 DMBX1 DMD DNAJB1 DNAJC30 DNER DOCK7 DRAXIN DRD1 DRD2 DRD3 DRP2 DSCAM DSCAML1 DUSP10 DUSP15
DYNLL1 ECE2 ECRG4 EED EFHC1 EFNA2 EGR2 EIF2B1 EIF2B2 EIF2B3 EIF2B4 EIF2B5 ELP3 EML1 EMX1 EMX2 EN1 EOMES EPHA4 EPHA5 EPHA7 EPHB1 EPHB2 EPHB3 ERBB4
EZH1 EZH2 F2 FA2H FAIM2 FAT4 FEZ1 FEZF1 FEZF2 FGF13 FGF8 FGF9 FGFR2 FLNA FOS FOXB1 FOXC1 FOXG1 FOXJ1 FOXN4 FOXP1 FOXP2 FOXP3 FOXR1 FPR2
FUT1 FXR1 FXR2 FZD1 FZD3 FZD4 FZD6 G6PD GABRB1 GART GBA2 GDNF GHRH GIT1 GIT2 GLI2 GLUD1 GNB4 GPM6B GPR158 GPR161 GPR17 GRHL2 GRIA1 GRID2
GRIK1 GRIN1 GRIN2A GRIN2B GRIN2C GRIN2D GRIN3A GRN GSK3B GSN GSTP1 GSX1 GSX2 H2BC12L HAP1 HAPLN1 HAPLN2 HAPLN3 HAPLN4 HES1 HES5 HESX1 HNRNPD HOOK3 HPCAL4
HSD17B7 HSPA5 HSPG2 HTR5A HTR6 HTT ID2 ID3 IER3IP1 IFNG IFNGR1 IFT122 IL1RAPL2 IL34 IL6 INA INHBA INHBB ISL1 ITGAM JARID2 JHY JRKL KCNA1 KCNA2
KCNC1 KCNC2 KCNE1 KDM2B KDM4B KDM6B KDM7A KIF14 KIF26A KIFBP KIRREL3 KLK6 KNDC1 LAMB1 LDHA LDLR LHX1 LHX5 LHX6 LHX8 LIG4 LMO4 LMTK1 LMX1A LOXL3
LPAR1 LRP1 LRP6 LRP8 LRRK2 LSR LYN MACO1 MACROD2 MACROH2A2 MAG MAL MAOB MAP1S MAP2 MAPKAP1 MAPT MARCKS MARCKSL1 MAST1 MATCAP1 MBD1 MBOAT7 MBP MCPH1
MDGA1 MDGA2 MDK MEIS1 MEIS2 MEIS3 MEIS3P1 METTL14 METTL3 MFSD2A MGARP MINK1 MIOS MIR142 MIR181B1 MIR181C MIR26A1 MKKS MNX1 MOG MPST MT-CO1 MT-ND4 MXRA8 MYCBP2
MYO16 MYRF NARS1 NAV2 NCAN NCAPG2 NCKAP1 NCOA1 NCOA6 NCOR2 NCSTN NDE1 NDEL1 NDNF NDRG2 NDUFS3 NDUFS4 NEFL NES NEUROD1 NEUROD2 NEUROD4 NEUROG1 NEUROG2 NEUROG3
NF1 NFASC NFIB NHEJ1 NHLH1 NHLH2 NIPBL NKX2-1 NKX2-2 NKX2-6 NLGN4X NMUR2 NNAT NOG NOTCH1 NOTCH2NLA NOTCH2NLB NOTCH2NLC NOTO NOVA2 NPAS1 NPAS2 NPFF NPTX1 NPY
NR0B1 NR1D1 NR3C1 NR4A2 NRCAM NRG1 NRGN NRP1 NRP2 NRROS NRXN1 NSUN5 NTRK2 NUMB NUMBL OGDH OLIG1 OLIG2 OPALIN OPHN1 OTX1 OTX2 P2RY12 PADI2 PAFAH1B1
PAK1 PALS1 PAX2 PAX4 PAX6 PAX8 PBX1 PBX2 PBX3 PBX4 PCDH18 PCDH9 PCM1 PDGFC PDSS2 PEX13 PHACTR1 PHF8 PHGDH PHLPP2 PHOX2A PHOX2B PITX2 PITX3 PKD1
PKD2 PLCB1 PLP1 PLXDC1 PLXNA1 PLXNA3 PLXNA4 PLXNB2 POMK POTEE POU1F1 POU3F1 POU3F2 POU3F3 POU3F4 POU4F2 POU6F1 POU6F2 PPP1R17 PPP1R9B PPT1 PRDM13 PRKCA PRKN PRMT5
PROP1 PROX1 PROX2 PSEN1 PSPN PTBP2 PTCH1 PTCHD1 PTEN PTF1A PTN PTPN11 PTPRZ1 PTS QARS1 QKI RAB18 RAB3GAP1 RAC1 RAD1 RAPGEF2 RARA RBBP4 RBBP7 RECK
RELN RHOA RNF103 ROBO1 ROBO2 ROBO3 ROGDI RORA RORB RPS6KA3 RPS6KA6 RTN1 RTN2 RTN3 RTN4 RTN4R RTN4RL1 RTN4RL2 RYK S100A1 S100A9 S100B SALL1 SALL3 SCIN
SCN1B SCN5A SCT SCYL2 SDF4 SEC16A SEMA3A SEMA3D SEMA3E SEMA3F SEMA3G SEMA4C SEMA5A SEMA6B SERPINE2 SERPINI1 SERTM2 SETD1A SEZ6 SEZ6L SEZ6L2 SFRP1 SFRP2 SH3GL1 SH3GL2
SH3GL3 SHANK3 SHC3 SHH SHROOM2 SHROOM4 SIN3A SIRT2 SIX3 SKI SLC1A1 SLC23A1 SLC2A1 SLC32A1 SLC38A2 SLC45A3 SLC6A17 SLC6A4 SLC8A3 SLIT1 SLIT2 SMARCA1 SMC2 SMC4 SMG9
SMO SNTG2 SOCS7 SOX1 SOX10 SOX11 SOX12 SOX13 SOX14 SOX15 SOX2 SOX21 SOX3 SOX4 SOX6 SOX8 SOX9 SPAST SPEF2 SPOCK1 SPTBN1 SPTBN4 SRD5A1 SRD5A2 SRGAP2
SRGAP2C SSBP3 SSTR1 STAT3 STIL SUDS3 SUN1 SUN2 SYNGR3 SYPL2 SZT2 TAF1 TAGLN3 TAOK1 TBC1D23 TBR1 TBX1 TBX20 TENM4 TFAP2A TGFB1 TGFBR2 THOC6 TIGD5 TLR2
TMEM108 TMEM14B TMEM98 TMX2 TNF TNFRSF1A TNFRSF1B TNFRSF21 TOX TPP1 TPPP TRAPPC9 TREM2 TRNP1 TSKU TTBK1 TTBK2 TTPA TUBA1A TUBB2A TUBGCP2 TYRO3 TYROBP UBE3A UFC1
UFM1 UGP2 UGT8 UNC5C UQCRQ UTP3 VAX1 VAX2 VCAN VCX VCX2 VCX3A VCX3B VCY VCY1B VIT VPS13B VPS51 VPS54 VSTM5 VTN WDR62 WHRN WLS WNT1
WNT2 WNT2B WNT3 WNT3A WNT5A WNT7A WNT7B WNT9B WWP1 XAB2 XRN2 YWHAE YWHAH YWHAQ ZBTB16 ZC4H2 ZDHHC16 ZEB1 ZEB2 ZIC1 ZIC2 ZIC3 ZIC4 ZIC5 ZMIZ1
ZNF148 ZNF335 ZNF365 ZNF430 ZNF488 ZPR1 ZSWIM6

Exact source: GO:0007417
